REH
Homo sapiens, Enrichr library ARCHS4 Cell-lines

Set type: genes most highly and specifically expressed in a cell line or tissue across uniformly processed public RNA-seq samples
Resource: http://amp.pharm.mssm.edu/archs4

Genes (2393):
A1BG, AADACL4, ABCA17P, ABCA9, ABCC9, ABHD1, ABHD17B, ABHD3, ABI3, ABT1P1, ACAP1, ACBD7, ACKR5, ACOT11, ACP4, ACRV1, ACSBG2, ACSF3, ACTG1P15, ACTG1P22, ACTR3BP4, ADAM20, ADAM3A, ADAM3B, ADAMTS10,
ADAMTS18, ADAMTS4, ADAMTS7, ADAMTSL3, ADARB2, ADCY4, ADGRD2, ADGRE3, ADGRF3, ADIG, ADIPOQ, ADNP, ADPRHL1, ADRB2, AEBP1, AFF2, AFF3, AGAP2, AGBL2, AGO3, AGRP, AHCYP5, AHDC1, AICDA, AIF1,
AIRE, AK7, AKAP17BP, AKAP5, AKNA, AKR1B10P2, AKR1C6P, ALG11, ALG14, ALG1L2, ALG1L3P, ALKAL2, ALOX12P1, ANGPT2, ANGPTL2, ANGPTL7, ANKLE1, ANKLE2, ANKMY1, ANKRD12, ANKRD13D, ANKRD20A18P, ANKRD30BL, ANKRD30BP2, ANKRD36,
ANKRD36B, ANKRD36BP2, ANKRD36C, ANKRD44, ANKRD53, ANKRD60, ANKRD62, ANKRD62P1, ANTXRLP1, ANXA2R, AOAH, AOX2P, AOX3P, AP1M1, AP4S1, APBB1IP, APOBEC3D, APOBEC3G, APOL3, APOL6, APOLD1, APOOL, AQP2, AQP5, AQP6,
ARAP2, ARHGAP11B, ARHGAP15, ARHGAP17, ARHGAP25, ARHGAP30, ARHGAP42P1, ARHGAP42P2, ARHGAP42P4, ARHGAP42P5, ARHGAP9, ARHGDIB, ARHGEF4, ARHGEF6, ARHGEF9, ARID1A, ARID1B, ARID5B, ARIH1, ARK2C, ARL10, ARL11, ARL17A, ARL17B, ARL5C,
ARL9, ARPP21, ARRDC5, ART1, ART3, ARX, AS3MT, ASB3, ASMT, ASPHD2, ASS1P1, ASTN2, ATAD3C, ATCAY, ATE1OSP, ATF5, ATF7IP, ATG16L2, ATP10B, ATP13A4, ATP1A3, ATP1B4, ATP2A3, ATP4B, ATP5MC2P3,
ATP5MGL, ATP8A1, ATP8A2P2, ATP9B, ATRNL1, ATXN3, AUTS2, AVIL, AVPR2, AXDND1, B3GALT4, B3GAT2, B3GNT4, B4GALT6, BACH2, BAHCC1, BCAS4, BCDIN3D, BCL11A, BCL11B, BCL2, BCL2L14, BDH1, BEND5, BEND7P1,
BEST1, BEST3, BFSP2, BIRC7, BLACE, BLK, BLNK, BLOC1S6, BMP2KL, BMPR1B, BNIP3P10, BNIP3P11, BNIP3P15, BNIP3P16, BNIP3P17, BNIP3P24, BNIP3P27, BNIP3P37, BNIP3P38, BNIP3P39, BNIP3P40, BNIP3P42, BNIP3P8, BOLA2P3, BORCS7-ASMT,
BPIFB9P, BPNT1, BRCA2, BRD7P4, BRI3BPP1, BRICD5, BRS3, BTBD18, BTBD7P1, BTF3P8, BTG1P1, BTK, BTN3A2, BTN3A3, BUD13P1, C11orf16, C12orf57, C1GALT1P1, C1orf146, C1orf74, C1QTNF4, C2CD3, C5AR2, C6orf163, C9,
CA14, CA15P1, CA5A, CA5AP1, CACNA1A, CACNA1C, CACNA1D, CACNA2D4, CADPS, CAGE1, CALCA, CALML4, CALN1, CALR3, CAP2P1, CAPN14, CAPN3, CAPSL, CARD16, CARD8, CARF, CARHSP1, CARMIL2, CASP2, CASP8AP2,
CATIP, CATSPERD, CATSPERG, CBFA2T3, CBX3P2, CBX3P5, CBX5, CCDC121, CCDC122, CCDC125, CCDC146, CCDC158, CCDC17, CCDC171, CCDC179, CCDC182, CCDC200, CCDC28A-AS1, CCDC30, CCDC38, CCDC42, CCDC62, CCDC7, CCDC74BP1, CCDC88B,
CCL17, CCL22, CCL25, CCL5, CCNB1IP1P1, CCNB3P1, CCND3, CCNL2P1, CCP110, CCR6, CCR7, CCT4P2, CCT6A3P, CCT6B, CCT8L1P, CCT8L2, CD160, CD19, CD2, CD200, CD22, CD244, CD247, CD27, CD28,
CD38, CD40LG, CD47, CD48, CD52, CD53, CD69, CD72, CD74, CD79A, CD79B, CD84, CD86, CD93, CDC42EP3P1, CDC5L, CDHR4, CDK14, CDK6, CEACAM21, CEACAM22P, CEBPE, CECR2, CELF2, CELF5,
CELP, CENATAC, CENPC, CENPCP1, CENPUP2, CEP164P1, CEP295NL, CEP41, CEP68, CEP78, CEP97, CERKL, CES4A, CFAP221, CFAP251, CFAP54, CFAP92, CFLAR, CGAS, CHAT, CHCHD2P8, CHCHD7, CHD7, CHD9, CHIAP2,
CHIAP3, CHRNA2, CHRNB1, CHRNB2, CHRNG, CHST12, CIAO3, CICP16, CICP20, CICP22, CICP26, CICP27, CICP5, CICP9, CIITA, CIMAP1A, CIMIP2A, CKM, CLCP2, CLDN5, CLEC2B, CLEC2D, CLEC7A, CLECL1, CLIC5,
CLK3, CLK3P2, CLN3, CLN5, CMAHP, CMTM1, CMTM2, CMTR2, CNDP1, CNN2P1, CNN3P1, CNNM2, CNOT6L, CNR2, CNTN2, CNTNAP3P1, CNTNAP3P5, CNTRL, COG8, COL28A1, COL6A6, COL8A2, COPS8P2, COQ10A, CORO1A,
CORO6, CORT, COX6B2, COX8C, COXFA4L2, CPA1, CPB1, CPM, CPNE2, CPNE6, CPSF4L, CPXM1, CRACR2A, CRB2, CREBBP, CRIPTOP6, CRIPTOP7, CRLF3, CRMP1, CRTAM, CRX, CRYBA1, CRYBB2P1, CSF2RA, CSF2RB,
CSKMT, CSMD1, CTC1, CTF1, CTF2P, CTRC, CTSS, CTSW, CUX1, CXCL14, CXCR3, CXCR4, CYB561A3, CYB5R2, CYBB, CYFIP2, CYP26C1, CYP2A6, CYP2D6, CYP3A5, CYP46A1, CYP4V2, CYSLTR1, CYTH4, CYTL1,
DAB1, DACT3, DAGLB, DAPK2, DAZAP2P1, DBIL5P, DBIL5P2, DBP, DCAF13P3, DCAF16, DCANP1, DCDC1, DCHS1, DCLRE1C, DDX11L16, DDX11L2, DDX11L5, DDX11L8, DDX11L9, DDX18P5, DDX25, DDX43, DDX50P1, DDX55P1, DERL3,
DGKA, DHRS4L1, DHX15, DHX9P1, DIP2C-AS1, DIPK1C, DLEU1, DLGAP2, DMAC2L, DMC1, DNAAF1, DNAH3, DNAI7, DNAJB13, DNAJB5P1, DNAJB7, DNAL1, DNASE1, DNASE1L2, DND1P1, DNLZ, DNM1P38, DNM1P46, DNM1P47, DNMT3A,
DNMT3L, DNTT, DOC2A, DOCK10, DOCK2, DOCK8, DOK3, DPF3, DPP6, DPPA4, DPRXP3, DPRXP4, DPY19L2P2, DR1, DRAXIN, DRC8, DRC9, DRD5, DRD5P2, DSC2, DTX1, DTX3L, DUOX1, DUSP1, DUSP15,
DUSP26, DUSP28, DUSP6, DUTP2, DUX4L32, DUX4L35, DUX4L46, DUXA, DYNLT3P2, DYRK3, E2F2, E2F8, EAF2, EBF1, ECEL1P3, ECM2, ECT2L, EDAR, EDEM1, EEF1A1P3, EEF1A1P31, EEF1DP4, EEF1DP5, EEF1GP7, EFCAB13,
EFCAB5, EFCAB9, EI24, EID2B, EIF2AP4, EIF3EP2, EIF4BP5, EIF4BP9, EIF4EBP2P2, ELAVL3, ELAVL4, ELF1, ELFN1, ELMO1, ELOA3BP, ELOA3DP, ELOA3P, ELOCP2, ELOCP28, ELOCP33, EMB, EMX2, ENG, ENTPD1, EOMES,
EPC1, EPHA7, EPM2A, EPX, ERAP2, ERG, ERICH6, ERN2, ERO1B, ERP27, ERVFRD-1, ESR1, ESR2, ESYT3, ETFBKMT, ETV2, EVC2, EVI2A, EVI2B, EXOC7P1, EXOSC6, EYS, FAM106DP, FAM110D, FAM111A,
FAM111B, FAM153A, FAM153CP, FAM161A, FAM180B, FAM184B, FAM186A, FAM186B, FAM204BP, FAM217A, FAM221A, FAM227A, FAM228A, FAM228B, FAM47A, FAM86KP, FANCD2OS, FANCF, FATE1, FBN3, FBXL22, FBXL9P, FBXO11, FBXO39, FBXO40,
FBXO43, FBXO47, FBXO48, FBXW4P1, FCAR, FCER2, FCGR2A, FCHSD2, FCMR, FCRL2, FDPSP4, FDPSP8, FEM1A, FERMT3, FFAR1, FGD2, FGD3, FGF23, FGF6, FGFBP2, FGFBP3, FGFR3P6, FGL2, FHIT, FHL5,
FILIP1, FKBP6, FKBP9P1, FLI1, FLT3, FLVCR1, FMNL1, FNBP1P1, FNDC5, FNDC9, FOLR2, FOXB1, FOXD4L1, FOXD4L4, FOXD4L5, FOXL1, FOXO1, FOXP1, FOXR1, FRG2B, FRG2C, FRG2EP, FRK, FRMD7, FRRS1L,
FSIP2, FTO, FUS, FUT2, FUT7, FYB1, GAB1, GABPAP1, GABPB1, GABRA4, GABRB1, GADD45B, GAL3ST3, GAL3ST4, GALNT8, GANC, GAPT, GAS2L2, GAS7, GBA1LP, GBA3, GBP1P1, GBP4, GCM1, GCNT1P1,
GCSAM, GDF11, GDF5, GDF7, GDF9, GDPGP1, GEN1, GFI1, GFOD2, GGCX, GH1, GHRH, GIMAP1, GIMAP2, GIMAP4, GIMAP6, GJB7, GJC1, GJD2, GLI1, GLRA1, GLRX, GLRX3P2, GMFB, GMFG,
GNA15, GNG13, GNG2, GNG7, GNGT2, GNRHR2, GOLGA2P5, GOLGA5P1, GOLGA8VP, GOSR1, GP1BA, GP9, GPALPP1, GPATCH2L, GPBAR1, GPC2, GPM6A, GPM6B, GPR12, GPR132, GPR142, GPR150, GPR151, GPR155, GPR17,
GPR174, GPR179, GPR18, GPR19, GPR37L1, GPR61, GPR65, GPR79P, GPR82, GPRASP1, GPS2P2, GPX7, GRAMD4P3, GRAP, GRAPL, GREM1, GRID2IP, GRIK5, GRIN3A, GRIN3B, GRK2, GRK6P1, GSDMA, GSG1, GSG1L2,
GSTA8P, GSTP1P1, GTF2IP7, GTF2IRD2, GTSF1L, GUCY1A1, GUCY2F, GUSBP2, GUSBP4, GVINP1, GYG2P1, H1-1, H1-12P, H1-3, H1-5, H1-8, H2AB1, H2AC10P, H2BC10, H2BC14, H2BC16P, H2BC3, H2BC6, H2BC8, H2BC9,
H3C11, H3C12, H3C3, H3C6, H3C8, H3P26, H4C1, H4C10P, H4C13, H4C15, H4C16, H4C6, HAMP, HAP1, HAVCR2, HBS1L, HCG22, HCG27, HCG4P11, HCK, HCLS1, HCRTR1, HDAC9, HEATR4, HEATR9,
HELLS, HENMT1, HEPACAM, HERC2P5, HERC2P8, HES7, HHIPL1, HHLA2, HIF3A, HIGD1AP8, HIGD1AP9, HIGD2B, HINFP, HINT3, HIRIP3, HIVEP3, HLA-B, HLA-DMA, HLA-DMB, HLA-DOA, HLA-DPA1, HLA-DPA2, HLA-DPA3, HLA-DPB1, HLA-DQA1,
HLA-DQB1, HLA-DQB2, HLA-DRA, HLA-DRB1, HLA-DRB2, HLA-DRB3, HLA-DRB4, HLA-DRB5, HLA-DRB9, HLA-F, HLA-K, HLA-V, HMGB1P23, HMGB1P35, HMGB1P39, HMGB1P5, HMGB1P7, HMGB4, HMGN1P10, HMGN1P14, HMGN1P38, HMX2, HNRNPA1P14, HNRNPA1P36, HNRNPA1P37,
HNRNPA1P5, HNRNPA1P50, HNRNPA1P54, HNRNPA1P61, HNRNPA1P62, HNRNPA3P11, HNRNPA3P15, HNRNPCP7, HNRNPH1P1, HNRNPMP1, HNRNPRP1, HOMER2P1, HORMAD2, HOXA2, HOXD12, HPS4, HRK, HS3ST1, HSD17B13, HSH2D, HSP90AB4P, HSPA8P18, HSPA8P3, HSPB9, HSPD1P9,
HSPE1P22, HSPE1P7, HTATSF1P1, HTN1, HTR1DP1, HTR3E, HVCN1, HYCC2, HYPK, IBA57, ICA1L, ICAM2, ICOSLG, IFFO1, IFI16, IFIT1P1, IFITM5, IFNK, IGHD, IGHM, IGHV1-45, IGHV3-15, IGHV3-36, IGHV3-42, IGHV3-43,
IGHV3-53, IGHV3-66, IGHV5-78, IGHVIII-44, IGKV1OR2-108, IGLL1, IGLL5, IGLV7-46, IGSF10, IGSF6, IKZF1, IKZF2, IKZF3, IL12RB1, IL17C, IL1B, IL21R, IL2RG, IL36A, IL3RA, IL7R, IMP3P2, ING1, ING5, INGX,
INKA1, INPP5B, INPP5D, INSM2, INSR, INTS6, IPO5P1, IPPKP1, IRAG1, IRAG2, IRF1, IRF2BPL, IRF4, IRF8, IRGM, IRGQ, IRX1, ISLR2, ITGA11, ITGA4, ITGB1BP2, ITGB7, ITK, ITPRIPL1, IZUMO2,
JAK3, JAKMIP1, JAKMIP2, JAM2, JMJD1C, JPH4, KANK3, KANSL1L, KASH5, KAT6B, KAT7, KATNAL2, KATNBL1P3, KBTBD13, KBTBD6, KCNA2, KCNA3, KCNA5, KCNA6, KCNA7, KCNAB1, KCNAB3, KCNB1, KCNC4, KCND3,
KCNG2, KCNJ1, KCNJ14, KCNJ15, KCNJ16, KCNJ2, KCNJ3, KCNJ5, KCNJ9, KCNK10, KCNK12, KCNK7, KCNMB1, KCNMB3, KCNN1, KCNRG, KCTD9P1, KCTD9P5, KDM8, KHDC3L, KIAA1328, KIF24, KIF25, KIF26B, KIF4CP,
KIR2DL4, KIR3DL2, KIR3DX1, KIRREL2, KLB, KLC3, KLF3P1, KLHDC9, KLHL10, KLHL30, KLHL33, KLHL6, KLLN, KLRB1, KLRD1, KMO, KMT2A, KMT2E, KNOP1P2, KPNA5, KRABD2, KRABD5, KRR1P1, KRT18P27, KRT18P37,
KRT18P63, KRT19P4, KRT8P15, KRT8P29, KRT8P40, KRTAP16-1, KYNUP2, L2HGDH, L3MBTL4, LAIR1, LAMP5, LAPTM5, LASP1NB, LAT2, LAX1, LBH, LBHD1, LCK, LCMT2, LCN10, LCN6, LCN8, LCOR, LCORL, LCP1,
LCP2, LCT, LDB2, LDC1P, LDHAL6CP, LDLRAD4, LEF1, LENEP, LENG9, LETM2, LGALS9, LGR5, LHFPL1, LILRA1, LILRA2, LILRA5, LILRA6, LILRB1, LILRB2, LIMD2, LIMS2, LIN52, LINC00598, LINGO3, LIPC,
LIPF, LIPI, LKAAEAR1, LMO3, LMOD3, LNP1, LNPEP, LOXHD1, LPAR4, LPAR6, LPO, LRCH3, LRFN2, LRIG2, LRP8, LRRC14B, LRRC2, LRRC34, LRRC37A, LRRC37A4P, LRRC37A5P, LRRC3B, LRRC4, LRRC46, LRRC57,
LRRC69, LRRC7, LRRC70, LRRC74B, LRRC77P, LRRC8C, LRRD1, LRRN4CL, LRTM3, LRTOMT, LST1, LTA, LTB, LY6G5C, LY75, LY86, LY9, LYL1, LYPD4, LYSMD4, MAB21L3, MACROD2, MACROH2A1, MADCAM1, MAFF,
MAGEL2, MANSC4, MAP10, MAP2K4P1, MAP3K12, MAP3K19, MAP4K1, MAP4K2, MAP6D1, MAPK9, MAPKAPK5, MAPRE1P1, MARCHF6, MARCKSL1P1, MARCKSL1P2, MAS1, MASP2, MAVS, MBD3L1, MBLAC1, MBNL1, MCCD1, MCF2L2, MCTP2, MDFI,
MDGA1, MDGA2, MDM2, MDM4, MED28, MED28P1, MED9, MEF2C, MEF2D, MEGF11, MEI1, MEIOC, MEMO1P1, MEMO1P4, METTL21A, METTL21AP1, METTL21C, METTL23, MFAP1P1, MFAP4, MFNG, MFRP, MFSD1P1, MFSD6L, MGAT4C,
MIA-RAB4B, MIB1, MILR1, MIP, MIPOL1, MIXL1, MKI67P1, MKRN3, MKRN4P, MLC1, MLLT3, MLXIP, MMACHC, MME, MMP21, MMP25, MMS22L, MOBP, MORC2, MORC4, MORF4L1P4, MORN3, MPC1L, MPL, MPLKIP,
MPO, MPV17L, MR1, MRC1, MRGPRG, MROH2A, MROH7, MRPL42P6, MRPL49P2, MRPL57P8, MRPS33P2, MRPS6P2, MS4A1, MS4A10, MS4A14, MS4A4A, MS4A7, MSANTD1, MSH6, MSI1, MSI2, MSR1, MTATP6P17, MTATP6P19, MTATP6P24,
MTATP6P27, MTCO1P25, MTCO1P28, MTCO1P54, MTCO1P55, MTCO2P19, MTCO3P17, MTCO3P24, MTCO3P9, MTND1P3, MTND1P8, MTND1P9, MTND2P40, MTND2P5, MTND3P13, MTND4LP24, MTND4P19, MTND4P23, MTND4P34, MTND5P2, MTND5P25, MTND5P28, MTND5P33, MTO1, MTRNR2L4,
MTUS2, MUC6, MX1, MX2, MXD3, MYB, MYBPC3, MYH11, MYH7B, MYL11, MYL12BP1, MYLK, MYO10, MYO15B, MYO18A, MYO18B, MYO1G, MYO7B, MYOZ3, MYT1, MYT1L, MZB1, MZT1P1, N4BP2, N4BP2L1,
N4BP2L2, NANOGNBP2, NANOS1, NAPSA, NASP, NCALD, NCBP3, NCF1, NCF1B, NCF1C, NCF2, NCF4, NCKAP1L, NCR3, NDUFA5P1, NDUFB4P5, NDUFB9P1, NDUFS7, NDUFV3, NECAP1P2, NEDD4, NEDD4L, NEGR1, NEK5, NENFP1,
NETO1, NEURL1B, NEUROD1, NEUROD2, NEUROG2, NEXN, NFATC2IP, NFE2L3, NGLY1, NHERF4, NHLRC4, NIBAN3, NIFKP3, NIP7P2, NKAIN4, NKG7, NKPD1, NKX2-3, NKX6-3, NLGN3, NLRC3, NLRC5, NLRP12, NLRP6, NLRP9,
NME9, NODAL, NOG, NOL4, NOL8P1, NOPCHAP1, NOS2P1, NOS2P3, NOTCH4, NOVA1, NOVA2, NPAS4, NPFFR1, NPIPB4, NPIPB9, NPM1P25, NPY, NR1I3, NRDE2, NREP, NRIP1, NRM, NRN1, NRROS, NRXN2,
NSD2, NSRP1P1, NSUN7, NTN3, NTNG1, NTNG2, NTRK1, NUCB2, NUDT19P4, NUGGC, NUP210L, NUTM1, NUTM2G, OAS2, ODF2L, OGFOD1P1, OGN, OLIG3, OMD, OMG, OPALIN, OR10AB1P, OR10AD1, OR13D1, OR13D3P,
OR13E1P, OR1H1P, OR1J1, OR1N1, OR1N2, OR2A9P, OR2AE1, OR2AK2, OR2B11, OR2L13, OR2L1P, OR2L2, OR2L5, OR2L8, OR2L9P, OR2X1P, OR4A14P, OR4F13P, OR52B5P, OR52B6, OR52I1, OR52I2, OR52W1, OR55B1P, OR5E1P,
OR5P2, OR6J1, OR6L1P, OR6L2P, OR7A17, OR7E100P, OR7E41P, OR7E94P, OR9A4, ORAI2, ORC4, ORC6, OSBPL9P4, OSM, OTUD4P1, OVCH2, P2RX1, P2RX2, P2RX5-TAX1BP3, P2RX7, P2RY8, PABIR3, PABPC1P1, PABPC1P7, PABPC4L,
PABPN1L, PAG1, PAN3, PANO1, PAPOLB, PAQR7, PARD6B, PARP15, PARP8, PARVG, PATE1, PATE3, PATE4, PATL2, PAX5, PCBD2, PCBP2P1, PCDH11Y, PCDH12, PCDH18, PCDH8, PCDH9, PCDHA4, PCDHB13, PCDHB14,
PCDHB9, PCDHGA1, PCDHGA10, PCDHGA11, PCDHGA12, PCDHGA2, PCDHGA5, PCDHGA6, PCDHGA7, PCDHGA8, PCDHGB2, PCDHGB3, PCDHGB6, PCDHGB7, PCDHGB8P, PCDHGB9P, PCDHGC4, PCDHGC5, PCLO, PCNPP5, PCNX4, PCP4, PCSK7, PDE1B, PDE6A,
PDE6B, PDE6G, PDE7A, PDP2, PDS5B, PDSS1P2, PDZD7, PDZD9, PEBP1P3, PELI2, PER2, PEX26, PEX5L, PFN4, PGA4, PGA5, PGAM1P6, PGBD4, PGM5P2, PHB1P5, PHF11, PHF5AP1, PHLPP1, PHOX2A, PHYHD1,
PHYKPL, PI16, PIANP, PIAS2, PID1, PIGFP1, PIGP, PIK3AP1, PIK3C2B, PIK3C3, PIK3CD, PIK3CG, PIK3R1, PIK3R5, PIK3R6, PIN4P1, PINLYP, PIP5K1P1, PIPOX, PITPNM2, PJVK, PKD1L3, PKNOX2, PLA2G10, PLA2G2E,
PLAG1, PLCB2, PLCH2, PLD4, PLEK, PLEKHA3, PLEKHG2, PLEKHG4B, PLEKHG7, PLEKHO1, PLXDC1, PLXNC1, PM20D1, PMCHL1, PMEL, PMS2P2, PNLDC1, PNOC, POLHP1, POLM, POLR1HASP, POLR2CP1, POLR2J3, POM121L14P, POM121L4P,
POM121L6P, POM121L9P, POU2AF1, POU2F1, POU2F2, POU3F3, POU5F1P4, POU5F1P6, POU5F2, PPARA, PPBPP2, PPIAL4G, PPIL6, PPM1K, PPP1R16B, PPP1R18, PPP1R26P1, PPP1R27, PPP5D1P, PRAC2, PRAM1, PRDM7, PRDM8, PRDX3P2, PRELID3BP7,
PRG4, PRKACG, PRKCB, PRKCE, PRMT1P1, PRND, PROB1, PROCA1, PROX2, PRPH2, PRR27, PRR29, PRR3, PRR36, PRR5L, PRRG3, PRRT2, PRSS53, PSG2, PSMA6P2, PSMB8, PSMB9, PSPN, PSTPIP1, PTBP2,
PTCHD1, PTCHD3P2, PTEN, PTGDR, PTGER4, PTGR3, PTK2B, PTP4A1P2, PTP4A1P3, PTPN22, PTPN2P1, PTPN2P2, PTPRC, PTPRD, PTPRE, PTTG2, PTX4, PVALEF, PXT1, PYCARD, PYGM, PYHIN1, QRSL1, QTGAL, RAB12,
RAB21, RAB26, RAB33B, RAB3IP, RAB6C, RAB6C-AS1, RABL2A, RAD17P2, RAD51AP1P1, RAD51D, RAD52, RAD54L2, RAD9B, RAG1, RAG2, RARB, RASA4, RASAL1, RASAL3, RASD1, RASGEF1B, RASGRP1, RASGRP2, RASGRP3, RASGRP4,
RASSF2, RAX2, RBBP4P2, RBBP6, RBBP8P1, RBFOX3, RBM22P2, RBM22P4, RBMS1P1, RBMY2FP, RBPMSLP, RCBTB2, RCSD1, RCVRN, REL, RERGL, REV3L, RFTN2, RGL1, RGMA, RGS1, RGS16, RGS17P1, RHOF, RHOH,
RILPL2, RLIMP1, RNASEH2B, RND1, RNF122, RNF125, RNF151, RNF168, RNF175, RNF212B, RNF222, RNF43, RNGTTP1, ROCK1, RPAP2, RPEP3, RPEP4, RPL15P4, RPL18P10, RPL21P110, RPL21P123, RPL21P132, RPL21P3, RPL21P44, RPL23AP14,
RPL23AP23, RPL23AP50, RPL23AP59, RPL23AP67, RPL23AP72, RPL29P23, RPL31P60, RPL32P1, RPL5P18, RPL5P4, RPL6P8, RPL6P9, RPL7AP65, RPL7L1P9, RPL7P17, RPL7P21, RPL7P4, RPL7P42, RPS15AP11, RPS15AP32, RPS17P13, RPS20P2, RPS20P22, RPS26P45, RPS27AP3,
RPS2P39, RPS2P41, RPS2P44, RPS3AP2, RPS3AP30, RPS3AP32, RPS3AP34, RPS3AP46, RPS6KA5, RPS6KA6, RPS6P12, RPS6P8, RPS8P6, RPS9P1, RPSAP31, RPSAP32, RPSAP36, RPSAP48, RPSAP49, RRAGD, RRM2P2, RRN3P1, RRN3P3, RRP7A, RSL24D1P8,
RSPH6A, RTKN2, RTP4, RUFY2, RUFY4, RUNDC3A, RUNX1, RXFP4, RYKP1, S1PR4, SACK1E, SALL4, SAMD9L, SAMM50P1, SAMSN1, SASH3, SATB1, SAXO1, SBF1P1, SBK1, SCAI, SCAND2P, SCAND3, SCARF1, SCIMP,
SCN3A, SCN3B, SCN4A, SCRG1, SCRT1, SCYL3, SELL, SEMA4D, SEMA6C, SENP3-EIF4A1, SEPHS1P1, SEPTIN1, SEPTIN6, SEPTIN7P1, SEPTIN7P6, SEPTIN7P9, SERHL2, SERINC5, SERPINB12, SETD9, SETDB2, SETP10, SETP17, SETP21, SEZ6,
SFI1, SFMBT2, SFT2D2, SFT2D3, SFTPB, SFTPC, SFXN2, SGCZ, SH2D3C, SH2D4B, SH2D6, SHANK1, SHISA9, SHLD2P2, SHOX, SIAE, SIDT1, SIGLEC15, SIGLEC16, SINHCAFP3, SIRT5, SIT1, SIX3, SLAIN1, SLAMF6,
SLC10A1, SLC11A1, SLC15A1, SLC16A11, SLC17A9, SLC22A11, SLC22A12, SLC22A16, SLC24A2, SLC25A18, SLC25A2, SLC25A35, SLC25A37, SLC25A38P1, SLC25A39P1, SLC25A3P2, SLC25A45, SLC25A48, SLC25A6P3, SLC26A8, SLC27A1, SLC27A3, SLC27A5, SLC28A2, SLC2A3P4,
SLC2A5, SLC30A4, SLC32A1, SLC35E2A, SLC35E3, SLC35G6, SLC4A1, SLC4A9, SLC51A, SLC5A10, SLC5A2, SLC60A1, SLC68A2P, SLC6A18, SLC6A20, SLC6A21P, SLC7A3, SLC7A7, SLC8A1, SLC9A4, SLC9C1, SLFN11, SLFN13, SLFN14, SLFNL1,
SLIT2, SLITRK1, SLITRK2, SLITRK4, SLITRK5, SMAD2, SMARCE1P5, SMG1P1, SMG1P7, SMIM24, SMIM45, SMIM8, SMTNL1, SNN, SNRPCP4, SNX20, SNX22, SNX32, SNX6P1, SOCS2, SOCS5P4, SOX1, SOX10, SOX11, SOX7,
SP100, SP4, SP7, SPAG8, SPATA1, SPATA21, SPATA32, SPATA33, SPDYE1, SPDYE10, SPDYE11, SPDYE16, SPDYE19P, SPDYE22P, SPDYE3, SPDYE4, SPDYE5, SPDYE9, SPEM1, SPG7, SPI1, SPIB, SPINK9, SPMIP6, SPN,
SPNS3, SPRYD4, SPTA1, SRGAP3, SRRD, SRSF10, SRSF10P1, SSBP2, SSH2, SSTR2, SSX5, SSX6P, SSX7, ST3GAL2, ST6GALNAC3, ST6GALNAC4P1, ST8SIA4, ST8SIA5, STAG2, STAG3L2, STARD6, STARD9, STIM2, STK17B, STK32B,
STRC, STX1B, STX8P1, SUDS3P1, SUGT1P3, SULT1A1, SULT1B1, SUMO2P17, SUZ12P1, SVOP, SWSAP1, SYCE1L, SYK, SYNE2, SYNE3, SYNGAP1, SYNGR4, SYNRG, SYTL1, SZT2, TAF13P2, TAF8, TAF9BP1, TAFA1, TAGAP,
TAGLN3, TAPBPL, TAPT1, TAS2R42, TAS2R43, TAS2R63P, TAS2R9, TATDN1P1, TBC1D10C, TBC1D24, TBC1D7, TBC1D8B, TBCAP2, TBR1, TBX21, TBX6, TCEANC2, TCF23, TCF4, TCL1A, TCL1B, TDRD10, TENM4, TERB1, TERF2,
TESPA1, TEX14BP, TEX2, TEX22, TFAMP1, TFAP2E, TFDP2, TGIF2P1, TGM4, THRSP, THSD7A, TIFA, TIFAB, TIGD7, TIMM8BP2, TIPE1, TIPE2, TLCD3B, TLL2, TLR1, TLR10, TLR9, TM4SF20, TMED4, TMEM107,
TMEM116, TMEM130, TMEM131L, TMEM14EP, TMEM182, TMEM191C, TMEM200C, TMEM212, TMEM213, TMEM220, TMEM221, TMEM236, TMEM243, TMEM255B, TMEM45A, TMEM72, TMEM88, TMEM95, TMIGD2, TMPOP2, TMPRSS15, TMSB15B, TNF, TNFAIP3, TNFRSF13C,
TNFRSF17, TNFSF13, TNFSF13B, TNIP3, TNRC6B, TNS1, TOGARAM2, TOP2B, TOX4P1, TP53TG3, TP53TG3C, TP53TG3D, TP53TG3E, TPI1P2, TPST2P1, TRAC, TRAF3IP2, TRAF3IP3, TRAPPC2, TRBV20-1, TRGV3, TRGV7, TRGV8, TRGV9, TRH,
TRIM13, TRIM22, TRIM38, TRIM41, TRIM56, TRIM59, TRIM60P18, TRIM72, TRIM73, TRIM75, TRIM9, TRMT9B, TRNAU1AP, TRPC5, TRPC5OS, TRPM5, TSGA10IP, TSGA13, TSLIG3C, TSNAXIP1, TSPAN10, TSPAN14, TSPAN18, TSPAN31, TSPOAP1,
TSPYL3, TSPYL5, TSSC2, TSSK4, TTC16, TTC24, TTC34, TTC36, TTC7A, TTF1, TTLL13, TTLL8, TTLL9, TTYH1, TUBA3E, TUBB8P3, TUBG1P, TVP23A, TVP23CP1, TVP23CP2, TXLNB, TYR, TYW5, U2AF1, UBAP1L,
UBASH3B, UBE2V1P1, UBE2V1P5, UBE2V2P2, UBL5P4, UBQLN3, UBXN2A, UCMA, UCP1, UGT3A2, UHRF1, UHRF2, UMODL1, UNC13A, UNC5CL, UNC79, URAD, USF1P1, USH2A, USHBP1, USP32P1, USP49, USP51, USP8, VAMP1,
VASH2, VAV1, VAV3, VDAC1P12, VENTXP4, VHLL, VIPR2, VN1R1, VN1R80P, VN1R85P, VN2R10P, VN2R19P, VPREB3, VPS13C, VPS53, VRK3, VSIG1, VSIG10, VSTM5, VTI1BP2, VTI1BP4, VWA5B2, VWCE, WAS, WASF2,
WASHC2FP, WBP1L, WBP2NL, WDFY4, WDPCP, WDR38, WDR74, WDR82P2, WDR87, WDR97, WIPF1, WIPF2, WNK3, WNT4, WNT8B, WNT9B, XAF1, XKR4, XKR5, XKR9, XPNPEP2, XRCC2, XYLT1, YBX1P3, YBX1P8,
YES1P1, YIPF4, YLPM1, YPEL1, YPEL4, YPEL5P2, YTHDF1P1, YWHAEP7, YWHAQP5, YWHAZP4, ZACN, ZAN, ZAP70, ZAR1L, ZBED5, ZBTB25, ZBTB3, ZBTB32, ZBTB8A, ZBTB8B, ZBTB8OSP2, ZC2HC1B, ZC3H10, ZC3H12B, ZC3H12D,
ZC3H6, ZCCHC18, ZCCHC7, ZCCHC8, ZDHHC19, ZDHHC24, ZEB2, ZFHX2, ZFP14, ZFP28, ZFP82, ZIK1, ZKSCAN3, ZMAT1, ZMIZ1, ZMYM2, ZMYND12, ZNF100, ZNF101, ZNF107, ZNF114, ZNF121, ZNF135, ZNF136, ZNF141,
ZNF180, ZNF184, ZNF19, ZNF20, ZNF200, ZNF250, ZNF253, ZNF254, ZNF26, ZNF268, ZNF273, ZNF285BP, ZNF292, ZNF302, ZNF320, ZNF321P, ZNF33BP1, ZNF345, ZNF347, ZNF354B, ZNF37A, ZNF37BP, ZNF383, ZNF385C, ZNF397,
ZNF415, ZNF419, ZNF423, ZNF426, ZNF429, ZNF43, ZNF430, ZNF431, ZNF439, ZNF446, ZNF48, ZNF486, ZNF487, ZNF490, ZNF491, ZNF492, ZNF493, ZNF497, ZNF500, ZNF506, ZNF519, ZNF527, ZNF546, ZNF547, ZNF548,
ZNF549, ZNF554, ZNF555, ZNF557, ZNF562, ZNF572, ZNF575, ZNF583, ZNF594, ZNF599, ZNF606, ZNF608, ZNF610, ZNF611, ZNF618, ZNF626, ZNF638, ZNF66, ZNF660, ZNF665, ZNF667, ZNF669, ZNF671, ZNF675, ZNF681,
ZNF682, ZNF683, ZNF688, ZNF70, ZNF701, ZNF708, ZNF709, ZNF70P1, ZNF713, ZNF718, ZNF724, ZNF726, ZNF730, ZNF736, ZNF737, ZNF738, ZNF747, ZNF75A, ZNF765, ZNF766, ZNF771, ZNF785, ZNF788P, ZNF79, ZNF793,
ZNF8, ZNF814, ZNF831, ZNF843, ZNF846, ZNF849P, ZNF85, ZNF850, ZNF891, ZNF90, ZNF90P2, ZNF91, ZNF93, ZNF99, ZNG1A, ZNG1C, ZPR1, ZSCAN30
